Immotile Cilia
Homo sapiens, Harmonizome dataset DisGeNET Gene-Phenotype Associations

Link: https://www.disgenet.org/browser/0/1/0/C1855672
Set type: phenotype
Association: gene-phenotype associations curated from genetic association studies
Measurement: genetic association by data aggregation from genome-wide association and other genetic association studies

Genes (41):
CCDC39, CCDC40, CCNO, CFAP298, CFAP300, DNAAF1, DNAAF11, DNAAF19, DNAAF2, DNAAF3, DNAAF4, DNAAF5, DNAAF6, DNAH1, DNAH11, DNAH5, DNAI1, DNAI2, DNAJB13, DNAL1, DRC1, DRC2, DRC4, GAS2L2, HYDIN,
LRRC56, MCIDAS, NME8, ODAD1, ODAD2, ODAD3, ODAD4, OFD1, RPGR, RSPH1, RSPH3, RSPH4A, RSPH9, SPAG1, STK36, ZMYND10
